# convertase

Organism: Homo sapiens
Source: Harmonizome dataset GeneRIF Biological Term Annotations
Set type: biological term
Association: gene-biological term associations from literature-supported statements describing functions of genes
Measurement: association by literature curation

Genes (51):
MASP2, LDLR, MBL2, EGFR, PCSK5, PCSK1, MASP1, PCSK9, APOB, CFB, IGF1R, GALNT3, ANGPTL3, ADAMTS4, CFHR4, C2, PTPRK, CD55, PMEL, PTPN3, C4A, C4B, NRDC, PCSK7, SREBF2,
GPC3, SREBF1, HJV, PLA2G10, APOA1, LTBP2, ITGA2, MMP14, PCSK6, CPE, CFHR5, FURIN, CORIN, HAMP, DEFA5, KCNMA1, EGF, CFH, C3, EIF4G1, ITGB1, BACE1, LTBP3, PAX6, ADAMTS5,
CFHR2
